# endosomal vesicle fusion

Organism: Schizosaccharomyces pombe
Source: Gene Ontology annotations
Aspect: biological process
Evidence codes: IBA biological aspect of ancestor; IEA electronic annotation; IMP mutant phenotype

The homotypic fusion of endocytic vesicles to form or add to an early endosome.

Genes annotated directly (5):
- fsv1 (SNARE Stx8): involved in, IMP PMID:33788833
- vps3 (GTPase regulator Vps3): involved in, IBA
- vps41 (HOPS complex subunit Vps41): involved in, IEA; IBA
- vps8 (WD repeat-containing protein Vps8): involved in, IBA
- ypt5 (GTPase Ypt5): involved in, IMP PMID:8374169

Identifier: GO:0034058
Synonyms: endosome vesicle fusion
Parent terms: is a vesicle fusion
